Organism: Rattus norvegicus
Source: miEAA, GO Annotations mature

microRNAs (1):
rno-miR-195-5p

microRNA set: negative regulation of G2/M transition of mitotic cell cycle (GO:0010972)
